# diphthine methyl ester synthase activity

Organism: Danio rerio
Source: Gene Ontology annotations
Aspect: molecular function
Evidence codes: IEA electronic annotation

Catalysis of the reaction: 2-[(3S)-amino-3-carboxypropyl]-L-histidyl-[translation elongation factor 2] + 4 S-adenosyl-L-methionine = diphthine methyl ester-[translation elongation factor 2] + 3 H+ + 4 S-adenosyl-L-homocysteine.

Genes annotated directly (1):
- dph5 (diphthamide biosynthesis 5): enables, IEA

Identifier: GO:0141133
Parent terms: is a protein methyltransferase activity; is a S-adenosylmethionine-dependent methyltransferase activity
